Organism: Homo sapiens
Source: Harmonizome dataset GeneSigDB Published Gene Signatures
Set type: PubMedID
Association: gene-PubMedID associations by PubMedID of publication reporting gene signature
Measurement: association by data aggregation

Genes (36):
RAB9A, SNORD77, BMP6, MEF2C, TRIB3, PLPP3, WNT5A, UCK2, NR2F1, FMO1, MAPK12, PAX3, FEN1, CCN4, LDLR, IGFBP4, GLRB, THRA, WNT10A, FHL1, FABP4, MYBL2, RHOU, TCF7, BUB1,
IGF1, PDGFA, DDIT3, CRABP2, GAS2, CDKN2C, PHB1, NDN, SFRP2, SNORD78, CDKN2B

Gene set: 15895078-Table2
Study: PMID:15895078
Link: http://genesigdb.org/genesigdb/signaturedetail.jsp?signatureId=15895078-Table2
